GO term: negative regulation of protein localization to cilium
Species: Gallus gallus
Database: Gene Ontology annotations
Description: Any process that stops, prevents or reduces the frequency, rate or extent of protein localization to cilium.
Identifier: GO:1903565
Synonyms: down regulation of protein localization to cilium; down-regulation of protein localization to cilium; downregulation of protein localization to cilium
Parent terms: is a regulation of protein localization to cilium; is a negative regulation of protein localization
Regulates: negatively regulates protein localization to cilium
Child terms with annotated genes: negative regulation of protein localization to ciliary membrane (4)
Aspect: biological process
Evidence codes: IBA biological aspect of ancestor; IEA electronic annotation

Genes annotated directly (2):
- GDI1 (GDP dissociation inhibitor 1): involved in, IEA
- LZTFL1 (leucine zipper transcription factor like 1): involved in, IBA; IEA

Further genes annotated to more specific terms (3):
GRK2, IFT27, LOC107051449
